Organism: Homo sapiens
Source: Harmonizome dataset CCLE Cell Line Gene Mutation Profiles
Set type: cell line
Association: gene-cell line associations by mutation of gene in cell line
Measurement: gene mutation by hybrid capture sequencing

Genes (139):
- ACACA (acetyl-CoA carboxylase alpha)
- ACOXL (acyl-CoA oxidase like)
- ADAM18 (ADAM metallopeptidase domain 18)
- ADAM28 (ADAM metallopeptidase domain 28)
- ADCK1 (aarF domain containing kinase 1)
- ADCK2 (aarF domain containing kinase 2)
- ADGRG4 (adhesion G protein-coupled receptor G4)
- AIFM3 (AIF family member 3)
- AKAP12 (A-kinase anchoring protein 12)
- ANAPC5 (anaphase promoting complex subunit 5)
- ATM (ATM serine/threonine kinase)
- ATP11A (ATPase phospholipid transporting 11A)
- AURKC (aurora kinase C)
- BCR (BCR activator of RhoGEF and GTPase)
- BMP4 (bone morphogenetic protein 4)
- BRDT (bromodomain testis associated)
- CACNB2 (calcium voltage-gated channel auxiliary subunit beta 2)
- CBL (Cbl proto-oncogene)
- CDH1 (cadherin 1)
- CDK14 (cyclin dependent kinase 14)
- CDKN2C (cyclin dependent kinase inhibitor 2C)
- CEP43 (centrosomal protein 43)
- CHD9 (chromodomain helicase DNA binding protein 9)
- CHRNA5 (cholinergic receptor nicotinic alpha 5 subunit)
- CLTCL1 (clathrin heavy chain like 1)
- COQ8A (coenzyme Q8A)
- CREB3L2 (cAMP responsive element binding protein 3 like 2)
- CREBBP (CREB binding lysine acetyltransferase)
- CSMD3 (CUB and Sushi multiple domains 3)
- CXCL12 (C-X-C motif chemokine ligand 12)
- CYP1B1 (cytochrome P450 family 1 subfamily B member 1)
- DACH1 (dachshund family transcription factor 1)
- DAXX (death domain associated protein)
- DLC1 (DLC1 Rho GTPase activating protein)
- DST (dystonin)
- EIF4B (eukaryotic translation initiation factor 4B)
- EPHA1 (EPH receptor A1)
- ERCC4 (ERCC excision repair 4, endonuclease catalytic subunit)
- FBN1 (fibrillin 1)
- FBN2 (fibrillin 2)
- FGFR1 (fibroblast growth factor receptor 1)
- FLT1 (fms related receptor tyrosine kinase 1)
- FMN2 (formin 2)
- FN1 (fibronectin 1)
- FOXP1 (forkhead box P1)
- FZD1 (frizzled class receptor 1)
- GPR183 (G protein-coupled receptor 183)
- GRIA3 (glutamate ionotropic receptor AMPA type subunit 3)
- GRIN2A (glutamate ionotropic receptor NMDA type subunit 2A)
- HEPH (hephaestin)
- HNF1A (HNF1 homeobox A)
- HSP90B1 (heat shock protein 90 beta family member 1)
- IDH1 (isocitrate dehydrogenase (NADP(+)) 1)
- ILK (integrin linked kinase)
- ING1 (inhibitor of growth family member 1)
- JAK2 (Janus kinase 2)
- KAT6B (lysine acetyltransferase 6B)
- KDM5A (lysine demethylase 5A)
- KDSR (3-ketodihydrosphingosine reductase)
- KLK7 (kallikrein related peptidase 7)
- KPNA5 (karyopherin subunit alpha 5)
- KTN1 (kinectin 1)
- LAMA1 (laminin subunit alpha 1)
- LCP1 (lymphocyte cytosolic protein 1)
- LMNA (lamin A/C)
- LRP2 (LDL receptor related protein 2)
- LTBR (lymphotoxin beta receptor)
- LTO1 (LTO1 maturation factor of ABCE1)
- MAF (MAF bZIP transcription factor)
- MAML3 (mastermind like transcriptional coactivator 3)
- MAP2K1 (mitogen-activated protein kinase kinase 1)
- MAP3K1 (mitogen-activated protein kinase kinase kinase 1)
- MAP4K4 (mitogen-activated protein kinase kinase kinase kinase 4)
- MAST4 (microtubule associated serine/threonine kinase family member 4)
- MKRN3 (makorin ring finger protein 3)
- MLKL (mixed lineage kinase domain like pseudokinase)
- MLLT11 (MLLT11 transcription factor 7 cofactor)
- MMP20 (matrix metallopeptidase 20)
- MTCL1 (microtubule crosslinking factor 1)
- MUSK (muscle associated receptor tyrosine kinase)
- MYH1 (myosin heavy chain 1)
- MYLK (myosin light chain kinase)
- MYO18B (myosin XVIIIB)
- MYO3B (myosin IIIB)
- NCAM1 (neural cell adhesion molecule 1)
- NEK3 (NIMA related kinase 3)
- NPAP1 (nuclear pore associated protein 1)
- NPAT (nuclear protein, coactivator of histone transcription)
- NPM1 (nucleophosmin 1)
- NR1H2 (nuclear receptor subfamily 1 group H member 2)
- NRK (Nik related kinase)
- NUP214 (nucleoporin 214)
- PAK2 (p21 (RAC1) activated kinase 2)
- PAPPA (pappalysin 1)
- PAX3 (paired box 3)
- PCDH15 (protocadherin related 15)
- PDE4DIP (phosphodiesterase 4D interacting protein)
- PDGFRA (platelet derived growth factor receptor alpha)
- PGGT1B (protein geranylgeranyltransferase type I subunit beta)
- PRAG1 (PEAK1 related, kinase-activating pseudokinase 1)
- PRKCG (protein kinase C gamma)
- PRKDC (protein kinase, DNA-activated, catalytic subunit)
- RAD51 (RAD51 recombinase)
- RARB (retinoic acid receptor beta)
- RECQL4 (RecQ like helicase 4)
- RET (ret proto-oncogene)
- RIF1 (replication timing regulatory factor 1)
- RNASEL (ribonuclease L)
- ROCK2 (Rho associated coiled-coil containing protein kinase 2)
- RPS6KL1 (ribosomal protein S6 kinase like 1)
- SACS (sacsin molecular chaperone)
- SEPTIN9 (septin 9)
- SGK3 (serum/glucocorticoid regulated kinase family member 3)
- SLC6A8 (solute carrier family 6 member 8)
- STAG3 (STAG3 cohesin complex component)
- STK25 (serine/threonine kinase 25)
- STK31 (serine/threonine kinase 31)
- SULF2 (sulfatase 2)
- TAF1L (TATA-box binding protein associated factor 1 like)
- TCF3 (transcription factor 3)
- TEC (tec protein tyrosine kinase)
- TENM1 (teneurin transmembrane protein 1)
- THRAP3 (thyroid hormone receptor associated protein 3)
- TMEM200A (transmembrane protein 200A)
- TNRC6B (trinucleotide repeat containing adaptor 6B)
- TOPBP1 (DNA topoisomerase II binding protein 1)
- TOX3 (TOX high mobility group box family member 3)
- TP53 (tumor protein p53)
- TP63 (tumor protein p63)
- TRIM36 (tripartite motif containing 36)
- TRPM7 (transient receptor potential cation channel subfamily M member 7)
- TTN (titin)
- TYK2 (tyrosine kinase 2)
- UNC79 (unc-79 subunit of NALCN channel complex)
- URB2 (URB2 ribosome biogenesis homolog)
- VEGFC (vascular endothelial growth factor C)
- WAS (WASP actin nucleation promoting factor)
- WEE2 (WEE2 oocyte meiosis inhibiting kinase)
- WIF1 (Wnt inhibitory factor 1)

Gene list: HARA
cell line derived from lung (Cancer Cell Line Encyclopedia)
